microRNA set: negative regulation of G1/S transition of mitotic cell cycle
Species: Homo sapiens
Database: miEAA, miRPathDB GO Biological process mature

microRNAs (93):
hsa-let-7a-3p, hsa-miR-1-5p, hsa-miR-103a-3p, hsa-miR-106a-5p, hsa-miR-106b-5p, hsa-miR-10b-5p, hsa-miR-1207-5p, hsa-miR-124-3p, hsa-miR-125a-5p, hsa-miR-125b-5p, hsa-miR-126-3p, hsa-miR-130a-3p, hsa-miR-130b-3p, hsa-miR-141-3p, hsa-miR-145-5p, hsa-miR-148a-3p, hsa-miR-152-3p, hsa-miR-155-3p, hsa-miR-155-5p, hsa-miR-15a-5p, hsa-miR-15b-5p, hsa-miR-17-5p, hsa-miR-182-5p, hsa-miR-185-5p, hsa-miR-18a-5p,
hsa-miR-191-5p, hsa-miR-193b-3p, hsa-miR-195-5p, hsa-miR-19a-3p, hsa-miR-19b-3p, hsa-miR-200a-3p, hsa-miR-200b-3p, hsa-miR-200c-3p, hsa-miR-203a-5p, hsa-miR-205-5p, hsa-miR-206, hsa-miR-20a-5p, hsa-miR-20b-5p, hsa-miR-21-5p, hsa-miR-212-3p, hsa-miR-214-3p, hsa-miR-221-3p, hsa-miR-223-3p, hsa-miR-23b-3p, hsa-miR-24-3p, hsa-miR-25-3p, hsa-miR-26a-5p, hsa-miR-26b-5p, hsa-miR-27a-3p, hsa-miR-29a-3p,
hsa-miR-29c-3p, hsa-miR-300, hsa-miR-301b-3p, hsa-miR-30a-5p, hsa-miR-30b-5p, hsa-miR-32-5p, hsa-miR-328-5p, hsa-miR-34a-3p, hsa-miR-34a-5p, hsa-miR-34b-5p, hsa-miR-34c-5p, hsa-miR-363-3p, hsa-miR-3659, hsa-miR-367-3p, hsa-miR-376c-3p, hsa-miR-381-3p, hsa-miR-429, hsa-miR-4447, hsa-miR-4472, hsa-miR-449a, hsa-miR-451a, hsa-miR-454-3p, hsa-miR-4763-3p, hsa-miR-492, hsa-miR-494-3p,
hsa-miR-497-5p, hsa-miR-5003-5p, hsa-miR-518c-3p, hsa-miR-519a-3p, hsa-miR-519c-3p, hsa-miR-519d-3p, hsa-miR-572, hsa-miR-574-3p, hsa-miR-663a, hsa-miR-6740-5p, hsa-miR-708-5p, hsa-miR-92a-3p, hsa-miR-92b-3p, hsa-miR-93-5p, hsa-miR-935, hsa-miR-95-3p, hsa-miR-96-5p, hsa-miR-98-5p
